Organism: Mus musculus
Source: miEAA, miRTarBase mature

microRNAs (1):
mmu-miR-30e-5p

microRNA set: Fam109a
